t54-hypothalamus_consensus
Rattus norvegicus (genes given as human orthologs), Harmonizome dataset MoTrPAC Rat Endurance Exercise Training

Set type: tissue sample
Association: gene-tissue sample association by differential expression of gene across tissue samples
Measurement: gene expression by RNA-seq

High expression (11):
SLC10A4 FKBP5 SLC6A3 PLIN4 GPATCH4 CBLN3 RET NEUROD1 SLC2A1 ATP2B4 HEYL
